positive regulation of translational initiation (GO:0045948)
Mus musculus, miEAA, GO Annotations indirect mature

microRNAs (37):
mmu-miR-106a-5p, mmu-miR-106b-5p, mmu-miR-1199-5p, mmu-miR-125b-2-3p, mmu-miR-149-5p, mmu-miR-15a-5p, mmu-miR-17-5p, mmu-miR-188-5p, mmu-miR-1894-5p, mmu-miR-20a-5p, mmu-miR-20b-5p, mmu-miR-224-5p, mmu-miR-26a-5p, mmu-miR-3065-5p, mmu-miR-30e-5p, mmu-miR-329-3p, mmu-miR-344d-3p, mmu-miR-344e-3p, mmu-miR-3473c, mmu-miR-3473d, mmu-miR-350-3p, mmu-miR-362-3p, mmu-miR-370-3p, mmu-miR-410-3p, mmu-miR-412-5p,
mmu-miR-425-5p, mmu-miR-466f-3p, mmu-miR-466i-3p, mmu-miR-532-3p, mmu-miR-666-3p, mmu-miR-674-5p, mmu-miR-7a-5p, mmu-miR-883a-3p, mmu-miR-883a-5p, mmu-miR-883b-3p, mmu-miR-93-5p, mmu-miR-99b-5p
